Organism: Homo sapiens
Source: DisGeNET, all sources
Class: Neoplastic Process

Score below 0.1, mostly text-mined (8):
- BCL2 (BCL2 apoptosis regulator)
- TNFRSF8 (TNF receptor superfamily member 8)
- HTC2 (hypertrichosis 2 (generalized, congenital))
- IFNG (interferon gamma)
- IL4 (interleukin 4)
- IL5 (interleukin 5)
- IL10 (interleukin 10)
- TP53 (tumor protein p53)

Disease: Tumor stage mycosis fungoides
UMLS: C1275465
